# abnormal vertebral artery topology

Organism: Mus musculus
Source: Mouse Genome Informatics, Mammalian Phenotype annotations of single-gene genotypes

abnormal position of the first branch of the left and right subclavian arteries that merge to form the single midline basilar artery; branches of the vertebral arteries supply the musculature of the neck

Genes whose perturbation gives this phenotype (33):
- Mybphl (myosin binding protein H-like): Mybphl<tm1a(KOMP)Wtsi>/Mybphl<tm1a(KOMP)Wtsi>; Mybphl<tm1b(KOMP)Wtsi>/Mybphl<tm1b(KOMP)Wtsi>
- B9d2 (B9 protein domain 2): B9d2<tm1a(EUCOMM)Wtsi>/B9d2<tm1a(EUCOMM)Wtsi>
- Chtop (chromatin target of PRMT1): Chtop<tm1a(EUCOMM)Wtsi>/Chtop<tm1a(EUCOMM)Wtsi>
- Capza2 (capping actin protein of muscle Z-line subunit alpha 2): Capza2<tm1b(KOMP)Wtsi>/Capza2<tm1b(KOMP)Wtsi>
- Cmip (c-Maf inducing protein): Cmip<tm1a(EUCOMM)Wtsi>/Cmip<tm1a(EUCOMM)Wtsi>
- Setd5 (SET domain containing 5): Setd5<tm1a(EUCOMM)Wtsi>/Setd5<+>
- Cert1 (ceramide transporter 1): Cert1<tm1a(KOMP)Wtsi>/Cert1<tm1a(KOMP)Wtsi>
- Npat (nuclear protein in the AT region): Npat<tm1b(EUCOMM)Wtsi>/Npat<tm1b(EUCOMM)Wtsi>
- Zmynd11 (zinc finger, MYND domain containing 11): Zmynd11<em1(IMPC)Wtsi>/Zmynd11<em1(IMPC)Wtsi>
- Tent5c (terminal nucleotidyltransferase 5C): Tent5c<tm1b(KOMP)Wtsi>/Tent5c<tm1b(KOMP)Wtsi>
- Nsun2 (NOL1/NOP2/Sun domain family member 2): Nsun2<tm1a(EUCOMM)Wtsi>/Nsun2<tm1a(EUCOMM)Wtsi>
- Crim1 (cysteine rich transmembrane BMP regulator 1): Crim1<em1(IMPC)Wtsi>/Crim1<em1(IMPC)Wtsi>
- Xpnpep1 (X-prolyl aminopeptidase (aminopeptidase P) 1, soluble): Xpnpep1<tm1a(KOMP)Wtsi>/Xpnpep1<tm1a(KOMP)Wtsi>
- 1700067K01Rik (RIKEN cDNA 1700067K01 gene): 1700067K01Rik<tm2a(KOMP)Wtsi>/1700067K01Rik<tm2a(KOMP)Wtsi>
- Polb (polymerase (DNA directed), beta): Polb<tm1a(KOMP)Wtsi>/Polb<tm1a(KOMP)Wtsi>
- Traf6 (TNF receptor-associated factor 6): Traf6<tm2a(EUCOMM)Wtsi>/Traf6<tm2a(EUCOMM)Wtsi>
- Cfap53 (cilia and flagella associated protein 53): Cfap53<em1(IMPC)Wtsi>/Cfap53<em1(IMPC)Wtsi>
- Pdzk1 (PDZ domain containing 1): Pdzk1<tm2b(EUCOMM)Wtsi>/Pdzk1<tm2b(EUCOMM)Wtsi>
- Col4a2 (collagen, type IV, alpha 2): Col4a2<em1(IMPC)Wtsi>/Col4a2<em1(IMPC)Wtsi>
- Ltap1 (lipid transport auxiliary protein 1): 4933434E20Rik<tm1a(EUCOMM)Wtsi>/4933434E20Rik<tm1a(EUCOMM)Wtsi>
- Brd2 (bromodomain containing 2): Brd2<em1(IMPC)Wtsi>/Brd2<em1(IMPC)Wtsi>
- Trim45 (tripartite motif-containing 45): Trim45<tm1a(KOMP)Wtsi>/Trim45<tm1a(KOMP)Wtsi>
- Pierce1 (piercer of microtubule wall 1): Pierce1<tm2b(EUCOMM)Wtsi>/Pierce1<tm2b(EUCOMM)Wtsi>
- Pth1r (parathyroid hormone 1 receptor): Pth1r<tm1a(EUCOMM)Hmgu>/Pth1r<tm1a(EUCOMM)Hmgu>
- Rala (Ras like proto-oncogene A): Rala<tm1a(EUCOMM)Wtsi>/Rala<tm1a(EUCOMM)Wtsi>
- Chst11 (carbohydrate sulfotransferase 11): Chst11<tm1a(KOMP)Wtsi>/Chst11<tm1a(KOMP)Wtsi>
- Cbx6 (chromobox 6): Cbx6<tm1a(EUCOMM)Wtsi>/Cbx6<tm1a(EUCOMM)Wtsi>
- Tcf7l2 (transcription factor 7 like 2, T cell specific, HMG box): Tcf7l2<tm1a(EUCOMM)Wtsi>/Tcf7l2<tm1a(EUCOMM)Wtsi>
- Adcy9 (adenylate cyclase 9): Adcy9<tm1b(EUCOMM)Wtsi>/Adcy9<tm1b(EUCOMM)Wtsi>
- Slc5a7 (solute carrier family 5 (choline transporter), member 7): Slc5a7<tm1a(KOMP)Wtsi>/Slc5a7<tm1a(KOMP)Wtsi>
- Gas2l2 (growth arrest-specific 2 like 2): Gas2l2<tm1a(KOMP)Wtsi>/Gas2l2<tm1a(KOMP)Wtsi>
- Cog6 (component of oligomeric golgi complex 6): Cog6<tm1a(EUCOMM)Wtsi>/Cog6<tm1a(EUCOMM)Wtsi>
- Coro1c (coronin, actin binding protein 1C): Coro1c<tm1a(KOMP)Wtsi>/Coro1c<tm1a(KOMP)Wtsi>

Identifier: MP:0014001
Parent terms: is a abnormal vertebral artery morphology
